Organism: Homo sapiens
Source: Gene Ontology annotations (part 6 of 12)
Aspect: cellular component
Further genes annotated only to more specific terms: 1052
Evidence codes: EXP inferred from experiment; HDA high-throughput direct assay; IBA biological aspect of ancestor; IC inferred by curator; IDA direct assay; IEA electronic annotation; IGI genetic interaction; IMP mutant phenotype; IPI physical interaction; ISO sequence orthology; ISS sequence or structural similarity; NAS non-traceable author statement; TAS traceable author statement

Genes annotated directly, continued:
- BUD31: located in, EXP PMID:25091737; IDA PMID:28076346; EXP PMID:28502770; TAS PMID:7841202; 1 more
- USP21: located in, EXP PMID:21888622; IEA
- DESI1: located in, EXP PMID:29666234; IEA
- ZNF675: is active in, IBA | located in, IDA PMID:11751921; IEA
- GATAD2A: located in, IDA PMID:12183469; IDA PMID:27732854; IDA PMID:28977666; IDA PMID:33283408; 1 more
- PRX: is active in, IBA | located in, IDA PMID:24633211; IEA
- PHF12 (PHD finger protein 12): is active in, IBA | located in, IDA PMID:11390640; IDA PMID:22048773; IEA
- TWIST1: is active in, IBA | located in, IDA PMID:10749989; IDA PMID:15545268; IEA
- ZW10: located in, IDA PMID:15485811; IEA
- FANCM: located in, EXP PMID:16116422; EXP PMID:20347428; EXP PMID:20347429; EXP PMID:29231814; 1 more
- SGTA: located in, IDA PMID:16580629; IEA
- RGS12: is active in, IBA | located in, EXP PMID:10869340; ISS; IEA
- PCLAF: is active in, IBA | located in, EXP PMID:11313979; EXP PMID:16288740; IDA PMID:21628590; IDA PMID:21673012; 2 more
- STAG1: is active in, IBA | located in, NAS PMID:32409525; TAS PMID:9305759; IEA
- METTL4: located in, IDA PMID:31913360; IDA PMID:32183942; IEA
- USP47: is active in, IDA PMID:36749823; IBA
- ANKK1: located in, IDA PMID:27166167; IEA
- FLAD1: located in, IDA PMID:25954742; ISS; IEA
- TRIOBP: located in, EXP PMID:22820163; EXP PMID:9853615; IEA
- EEF2: located in, HDA (part of sperm) PMID:21630459; IEA
- POLR3GL: located in, IDA PMID:20154270; IDA PMID:24107381; NAS PMID:33558764; IEA
- A1CF: is active in, IBA | located in, IDA PMID:12881431; IDA PMID:24916387; IEA
- POLR2K: located in, NAS PMID:23150253; IDA PMID:30190595; EXP PMID:33335104; NAS PMID:33558764; 2 more
- H1-6: is active in, IBA | located in, HDA (part of sperm) PMID:21630459; IEA
- UCKL1: located in, EXP PMID:12199906; IEA
- PARP4: located in, EXP PMID:10477748; NAS PMID:10644454; IEA
- IER2: located in, IDA PMID:22120713; IEA
- RPL10L: located in, IDA; HDA (part of sperm) PMID:21630459
- ESRP2: located in, IDA PMID:19285943; IEA
- DMD: located in, IDA PMID:15149856; TAS PMID:22105192; IEA
- CDKN2D: is active in, IBA | located in, IDA PMID:15750620; IDA PMID:8741839; IEA
- MSC: is active in, IBA | located in, TAS PMID:9584154; IEA
- CACTIN: located in, IDA PMID:15302935; IDA PMID:20829348; EXP PMID:26363554; IDA PMID:28062851; 1 more
- TLK2: is active in, IBA | located in, IDA PMID:10455159; EXP PMID:29955062; EXP PMID:33323470; IDA PMID:9427565; 1 more
- CFL1 (cofilin 1): located in, TAS PMID:16130169; TAS PMID:8195165
- ISG20: is active in, IBA | located in, EXP PMID:16514659; IDA PMID:21036379; IEA
- GLUL: located in, HDA (part of sperm) PMID:21630459
- APBB2: is active in, IBA | located in, IDA PMID:12089154
- TNFAIP3: is active in, IBA | located in, IDA PMID:11463333; IEA
- TEKT1 (tektin 1): located in, HDA (part of sperm) PMID:21630459
- CCNT1: is active in, IDA PMID:29849146; IDA PMID:35393539; IBA | located in, IDA PMID:12944466; IDA PMID:16109376; IEA
- PRAC2: located in, EXP PMID:12746837; IEA
- RASSF2: is active in, IBA | located in, IDA PMID:19525978; IEA
- ZCCHC7: located in, NAS PMID:21855801; IEA
- MAPKAPK2 (MAPK activated protein kinase 2): is active in, IBA | located in, IDA PMID:20932473; TAS PMID:8280084; IEA
- VDR: is active in, IDA PMID:16207705; IBA | located in, EXP PMID:12145331; IDA PMID:15589699; IDA PMID:17082781; EXP PMID:28698609; 1 more
- AUNIP: located in, EXP PMID:29042561; IEA
- NFKBIA: located in, EXP PMID:10655476; IDA PMID:16648481; IDA PMID:7679069; EXP PMID:9566872; 1 more
- SLC25A1: located in, HDA (part of sperm) PMID:21630459
- SAMD1: is active in, IDA PMID:33980486; IBA | located in, EXP PMID:34006929; IEA
- ING5: is active in, IBA | located in, IDA PMID:18794358; IDA PMID:24065767; IEA
- RXRB: is active in, IBA | located in, EXP PMID:1310259; EXP PMID:28167758; IDA PMID:7990953; IEA
- DDX20: located in, TAS PMID:10383418; IEA
- FSBP: is active in, IBA | located in, IDA PMID:20531236; IEA
- SIRT5: is active in, IBA | located in, TAS PMID:23806337; IEA
- ARVCF: is active in, IBA | located in, IDA PMID:10725230; IDA PMID:24644279; IEA
- GET1 (guided entry of tail-anchored proteins factor 1): located in, TAS PMID:9544840
- AKT1: located in, IDA PMID:20333297; TAS PMID:21432781; IEA
- PAX5: is active in, IBA | located in, EXP PMID:31941781; IEA
- CDYL: is active in, IBA | located in, IDA PMID:18450745; EXP PMID:19808672; EXP PMID:29177481; IEA
- PTPN22: is active in, IBA | located in, IDA PMID:10940933
- RPS27L: located in, IDA PMID:18056458
- ORC6: located in, NAS PMID:32808929; IEA
- ZRANB3: located in, EXP PMID:22704558; EXP PMID:22705370; EXP PMID:22759634; IEA
- DAZ1: located in, IDA PMID:15081113; IEA
- BRDT: is active in, IBA | located in, EXP PMID:22971749; IDA PMID:25593309; ISS; IEA
- METTL1: located in, IDA PMID:15861136; EXP PMID:26751069; IEA
- ERI1: located in, EXP PMID:16912046; ISS; IEA
- ZHX2: is active in, IDA PMID:17056598; IBA | located in, IDA PMID:12741956; IEA
- ACR: located in, HDA (part of sperm) PMID:21630459
- RACK1: is active in, IBA | located in, IDA PMID:10849009; IDA PMID:17108144; IEA
- FTH1: located in, HDA (part of sperm) PMID:21630459
- CPNE3: located in, IDA PMID:20010870; IDA PMID:21087455; IEA
- CCND2 (cyclin D2): is active in, IBA | located in, IDA PMID:18827403; IEA
- PDZD7: located in, IDA PMID:20440071; IEA
- SSUH2: located in, IDA PMID:27680507; IEA
- NUPR1: is active in, IBA | located in, IDA PMID:10092851; IDA PMID:16300740; IEA
- CELF2: is active in, IBA | located in, IDA PMID:11158314; IMP PMID:33131106; IEA
- RBFOX3: is active in, IBA | located in, EXP PMID:24215932; IEA
- NUP42: located in, IDA PMID:10358091; IDA PMID:22250199
- SHMT1 (serine hydroxymethyltransferase 1): is active in, IBA; IEA | located in, IDA PMID:17446168; IDA PMID:22235121; IDA PMID:30035852; IEA
- RFC3: is active in, IBA | located in, NAS PMID:38669181; NAS PMID:38871854; IEA
- THUMPD2: is active in, IDA PMID:34948388 | located in, IDA PMID:34948388; IEA
- LYAR: located in, IDA PMID:22720776; IDA PMID:25092918; EXP PMID:31413131; IEA
- PVT1: is active in, IDA PMID:40505346
- TFAM: located in, HDA (part of sperm) PMID:21630459
- PHF8 (PHD finger protein 8): is active in, IBA | located in, IDA PMID:19843542; IC PMID:20023638; EXP PMID:20622854; IDA PMID:31691806; 1 more
- DCUN1D5: is active in, IBA | located in, IDA PMID:18445686; IMP PMID:23098533; IMP PMID:26906416; IDA PMID:29958295; 1 more
- GPR50: located in, EXP PMID:31900622; IEA
- PRDX1: located in, IDA PMID:17603937; HDA (part of sperm) PMID:21630459
- HOXD3: is active in, IBA | located in, IC PMID:12836255; IEA
- RBM26: is active in, IBA | located in, NAS PMID:35048984
- FLI1: is active in, IBA | located in, IDA PMID:28255014; IEA
- MED10: located in, IDA PMID:24882805; IEA
- PCNA: located in, IDA PMID:15494374; EXP PMID:15543136; IDA PMID:19734146; IDA PMID:19736315; 4 more
- SART1: located in, IDA PMID:28781166; NAS PMID:30975767; IEA
- DIP2B: located in, IDA (part of endometrium) PMID:15531550
- TAF10: located in, IDA PMID:11564863; IDA PMID:15099517; IDA PMID:15870280; EXP PMID:23332750; 2 more
- APC: located in, IDA PMID:11035805; IDA PMID:12072559; IDA PMID:12955080; IEA
- CHEK1: located in, EXP PMID:11836499; EXP PMID:12676962; IDA PMID:15311285; EXP PMID:15710331; 4 more
- NCOA6: located in, NAS PMID:10567404; IDA PMID:11443112; IDA PMID:17500065; IEA
- HES7: is active in, IBA | located in, NAS PMID:11260262; IEA
- CTC1: located in, IDA PMID:19854130; ISS; IEA
- WWTR1 (WW domain containing transcription regulator 1): is active in, IDA PMID:19010321 | located in, NAS PMID:11118213; IDA PMID:18568018; IDA PMID:21145499; IDA PMID:23911299; 3 more
- GLMP: located in, IDA PMID:18021396
- TUBA1A: located in, HDA (part of sperm) PMID:21630459
- TXNIP (thioredoxin interacting protein): located in, EXP PMID:37534934; IEA
- RBFOX2: is active in, IBA | located in, IDA PMID:11875103; IEA
- BIRC7: is active in, IBA | located in, IDA PMID:17294084; IEA
- RNF2: located in, IDA PMID:18629613; IDA PMID:21282530; IEA
- IQGAP1: is active in, IBA | located in, IDA PMID:20883816; IDA PMID:29033352; IEA
- H2AC11: is active in, IBA | located in, IDA PMID:16319397; IDA PMID:16457589; HDA (part of sperm) PMID:21630459; IEA
- NXF3: is active in, IBA | located in, IDA PMID:11545741; IEA
- MYF5: is active in, IDA PMID:29887215; IBA | located in, IEA
- FMN2: is active in, IBA | located in, IDA PMID:26287480; IEA
- PTTG1: is active in, IBA | located in, IDA (part of T cell) PMID:9811450; TAS PMID:9811450; IEA
- HNRNPU: is active in, IBA | located in, EXP PMID:10671544; IDA PMID:11003645; EXP PMID:1324173; IDA PMID:14608463; 8 more
- AQR: located in, EXP PMID:11991638; EXP PMID:25599396; IDA PMID:28076346; EXP PMID:28502770; 1 more
- PLRG1: located in, EXP PMID:11101529; EXP PMID:20176811; IDA PMID:28076346; EXP PMID:28502770; 1 more
- PRMT6 (protein arginine methyltransferase 6): located in, IDA PMID:11724789; IEA
- MYC (MYC proto-oncogene, bHLH transcription factor): is active in, IBA | located in, IDA PMID:11793365; IDA PMID:15358760; IDA PMID:15994933; IDA PMID:18393360; 6 more
- RCOR1: located in, NAS PMID:10449787; IDA PMID:10734093; EXP PMID:15897453; IEA
- GATAD1: is active in, IBA | located in, IDA PMID:21965549; IEA
- RIDA: located in, IDA PMID:8973653; IEA
- NFKB2: is active in, IBA | located in, IDA PMID:15677444; IEA
- PIBF1: located in, IDA PMID:14634107; EXP PMID:25218441; IEA
- UVSSA: is active in, IDA PMID:32355176
- SEPTIN2 (septin 2): located in, IDA PMID:10942595
- NPEPL1: located in, HDA (part of sperm) PMID:21630459
- PUS1: is active in, IBA | located in, IDA PMID:15772074; EXP PMID:17056637; IEA
- XPO5: is active in, IBA | located in, IDA PMID:11777942; IEA
- DNMT3L: is active in, IBA | located in, NAS PMID:12202768; HDA PMID:16780588; NAS PMID:25383530; NAS PMID:32083663; 1 more
- DAZAP2: located in, IDA PMID:17984221; IDA PMID:19304756; IDA PMID:21274613; EXP PMID:22070932; 2 more
- DYNC1I1: located in, IDA (exists during viral process) PMID:25540360
- KPNA2: is active in, IBA | located in, EXP PMID:7604027; EXP PMID:9020106; IEA
- ETS1: is active in, IBA | located in, IMP PMID:10698492; IDA PMID:11909962; IDA PMID:15247905; EXP PMID:19377509; 2 more
- MEF2C: is active in, IBA | located in, IDA PMID:11744164; IDA PMID:16510869; IDA PMID:21170291; IDA PMID:24008018; 4 more
- POLR2D: located in, IDA PMID:30190595; IDA PMID:9852112; IEA
- STUB1: is active in, IDA PMID:23973223 | located in, ISS (part of cerebral cortex neuron; existence overlaps cellular response to heat; part of cerebral cortex neuron; existence overlaps response to ischemia; existence overlaps cellular response to hypoxia); IEA
- ASPM: located in, IDA (existence overlaps mitotic interphase) PMID:21044324; IEA
- BASP1: is active in, IBA | located in, IDA PMID:14701728; IEA
- HIF1A: is active in, ISS (part of dendritic cell); IBA | located in, IDA PMID:10085255; IDA PMID:15261140; IDA PMID:18658046; IDA PMID:20810912; 7 more | part of, IDA PMID:22848707
- MRPL40: located in, TAS PMID:9790763
- PIAS1: located in, IDA PMID:14752048; IDA PMID:27068747; TAS PMID:9724754; ISS; 1 more
- ALKBH8: is active in, IBA | located in, IDA PMID:20308323; IEA
- HPSE: located in, IDA PMID:20309870; IEA
- DDX5: is active in, IBA | located in, HDA PMID:16791210; EXP PMID:22034099; NAS PMID:2451786; IDA PMID:24910439; 1 more
- SMAD4: located in, IDA PMID:12161428; EXP PMID:15799969; IDA PMID:16007207; IDA PMID:9311995; 2 more
- BECN1: located in, EXP PMID:19713971; IEA
- NCBP2: is active in, IBA | located in, NAS PMID:7651522; IDA PMID:8069914; IDA PMID:9342333; IEA
- TP63: is active in, IBA | located in, IDA PMID:10657951; IDA PMID:11106548; IDA PMID:12446779; NAS PMID:9774969; 1 more
- PTPN11 (protein tyrosine phosphatase non-receptor type 11): located in, IDA (part of fibroblast) PMID:15133037; IDA PMID:26742426; IEA
- XBP1: is active in, IDA PMID:11779464; IDA PMID:16461360; ISS (part of dendritic cell); IBA | located in, IDA; IDA PMID:16461360; EXP PMID:19394296; EXP PMID:20348923; 6 more
- BRSK1 (BR serine/threonine kinase 1): located in, IDA PMID:15150265; IEA
- RITA1: is active in, IBA | located in, IDA PMID:21102556; IEA
- SNF8: located in, IDA PMID:23171048; IEA
- SMYD4 (SET and MYND domain containing 4): is active in, IBA | located in, IDA PMID:38438251; ISS; IEA
- JMJD1C: located in, EXP PMID:17353003; IDA PMID:17353003; IDA PMID:23593242; IDA PMID:32034158; 1 more
- CAPN3: located in, IDA PMID:19386580
- MED21: located in, IDA PMID:24882805; IEA
- WDR4: is active in, IBA | located in, IDA PMID:15861136; EXP PMID:26751069; IEA
- CCDC174: is active in, IBA | located in, IDA PMID:26358778; IEA
- NUDT16: is active in, IBA | located in, IDA PMID:20385596; IDA PMID:21070968; IDA PMID:21337011; HDA (part of sperm) PMID:21630459; 1 more
- MBD1: located in, NAS PMID:10454587; EXP PMID:12711603; EXP PMID:14610093; IEA
- ZSCAN10: is active in, IBA | located in, EXP PMID:38386308; ISS; IEA
- SLC11A2: located in, IDA PMID:15880641; IDA PMID:18419598
- ZC3H12A: is active in, IBA | located in, IDA PMID:16574901; IEA
- GNAS: located in, IDA PMID:20862257
- HESX1: is active in, IBA | located in, IDA PMID:26781211; IEA
- XAB2: located in, IC PMID:10944529; EXP PMID:11991638; EXP PMID:25599396; IDA PMID:28076346; 2 more
- LSM8: located in, EXP PMID:10523320; IDA PMID:26912367; EXP PMID:28781166; NAS PMID:30975767; 1 more
- RRAGC: is active in, IBA | located in, IDA PMID:11073942; IEA
- RAD51B: located in, TAS PMID:9512535; IEA
- MAK: is active in, IBA | located in, IDA PMID:12084720; IEA
- AAAS: located in, HDA (part of sperm) PMID:21630459
- GLI2: is active in, IDA PMID:38968120; IBA | located in, IDA PMID:26565916; EXP PMID:9557682; IDA PMID:9557682; IEA
- DACT1: located in, IDA PMID:18936100; IEA
- CDCA7: is active in, IBA | located in, IDA PMID:11598121; EXP PMID:23166294; IEA
- PNMA5: located in, IDA PMID:31429579; IEA
- MYBBP1A: located in, IDA PMID:21471221; ISS; IEA
- MAPK14: is active in, IBA | located in, IDA PMID:30878395; EXP PMID:7535770; ISS; IEA
- SYNCRIP: is active in, IBA | located in, IDA PMID:12881431; TAS PMID:9847309; ISS; IEA
- ARMC8: located in, IDA PMID:17467196; IEA
- PYROXD1: is active in, IDA PMID:40069351 | located in, IDA PMID:27745833; IEA
- SPI1: is active in, IBA | located in, IDA (existence overlaps cellular response to hypoxia; part of blood vessel endothelial cell) PMID:20972335; IDA (existence overlaps macrophage differentiation) PMID:24504023; IDA PMID:33951726; IEA
- UMPS: located in, IDA PMID:15890648
- HOXA5: is active in, IBA | located in, IDA PMID:15545268; IEA
- RERE: is active in, IBA | located in, IEA | part of, IDA PMID:10814707
- PFDN4: located in, IDA PMID:17936702; IEA
- IKBKE: located in, IDA PMID:20188669; IEA
- ACAD11: located in, IDA PMID:21237683
- FGF10: located in, IDA PMID:11923311; IDA (part of urothelial cell; part of urinary bladder; part of urothelial cell; part of ureter; part of smooth muscle cell) PMID:16597614; IDA PMID:17471512
- RBMY1C: located in, IDA (part of spermatocyte; part of spermatid) PMID:10749975; IEA
- HYLS1: located in, IDA PMID:15843405
- NXF1: is active in, IBA | located in, EXP PMID:10924507; EXP PMID:18596238; IDA PMID:19864460; EXP PMID:23591820; 3 more
- RLIM (ring finger protein, LIM domain interacting): is active in, IBA | located in, EXP PMID:29742418; IDA PMID:33953269; ISS; IEA
- DCAF8: located in, IDA PMID:22500989; IEA
- FOXJ1: is active in, IBA | located in, IDA PMID:17008636; ISS; IEA
- CDK5: is active in, IBA | located in, EXP PMID:12691662; ISS; IEA
- GTF3C2: is active in, IBA | located in, IDA PMID:17409385; IEA
- RANBP10: located in, EXP PMID:18222118; IEA
- SNRPA1: located in, EXP PMID:11991638; IDA PMID:28076346; EXP PMID:28502770; IDA PMID:28781166; 3 more
- BRPF1: is active in, IBA | located in, IDA PMID:18794358; IDA PMID:24065767; IDA PMID:25593309; IDA PMID:27939640; 1 more
- MTUS2: is active in, IBA | part of, IDA PMID:19806667
- HCFC1: located in, IDA PMID:10623756; EXP PMID:12235138; IDA PMID:19188440; EXP PMID:20018852; 5 more
- AEBP2 (AE binding protein 2): located in, NAS PMID:29348366; EXP PMID:29499137; NAS PMID:33514705; IEA
- PML: located in, IDA PMID:16778193; IDA PMID:22274616; IDA PMID:9294197; IDA PMID:9412458; 1 more
- DDX28: located in, EXP PMID:11350955; EXP PMID:25683708; IEA
- MOCS2: located in, IDA PMID:26705305; IDA PMID:22453920; IEA
- FBXW7: is active in, IDA PMID:17558397; IBA | located in, IDA PMID:28007894
- PRPF31: located in, IDA; EXP PMID:12444105; IDA PMID:26912367; IDA PMID:28781166; 3 more
- CYLC2: located in, HDA (part of sperm) PMID:21630459
- FAM9B: located in, IDA PMID:34507348; IEA
- SNAPC2: located in, TAS PMID:7715707; IEA
- HASPIN: is active in, IBA | located in, IDA PMID:11228240; IDA PMID:15681610; IEA
- NAP1L3: is active in, IBA | located in, IDA PMID:9526061; IEA
- IRF8: is active in, IBA | located in, EXP PMID:23166356; IDA PMID:25122610; IEA
- BCLAF1: located in, IDA PMID:10330179; IDA PMID:18794151; IEA
- MT-RNR1: located in, IDA PMID:29983246; EXP PMID:33473109; IEA
- CAPG: located in, EXP PMID:17081065; IDA PMID:18266911; IEA
- ADD1: located in, IDA PMID:16289097
- BAZ1A: located in, IDA PMID:10655480; EXP PMID:10880450; IDA PMID:25593309; IEA
- HNRNPD: located in, TAS PMID:10205060; NAS PMID:1433497; IEA
- RPS9: located in, HDA (part of sperm) PMID:21630459
- TCEAL7: located in, IDA PMID:18806825; IEA
- BRMS1L: located in, NAS PMID:28554894; IEA
- BMAL2 (basic helix-loop-helix ARNT like 2): is active in, IBA | located in, NAS PMID:11018023; IDA PMID:12055078; IDA PMID:12738229; IEA
- PSMA3: is active in, IDA PMID:34711951; IBA | located in, EXP PMID:12181345; TAS PMID:16130169; HDA (part of sperm) PMID:21630459; NAS PMID:32134919; 3 more
- SNRPG: located in, EXP PMID:11574479; EXP PMID:11991638; NAS PMID:21113136; EXP PMID:26912367; 6 more
- FAM81B: located in, HDA (part of sperm) PMID:21630459
- HDAC5: located in, IDA PMID:10869435; IDA PMID:11081517; IDA (part of placental epithelial cell; part of protoplast) PMID:23867755; IEA | part of, IDA PMID:26157139
- L3MBTL1: is active in, IBA | located in, IDA PMID:10445843; IDA PMID:17540172; IDA PMID:18408754; IEA
- NEUROD1 (neuronal differentiation 1): is active in, IBA | located in, IC PMID:10545951; IDA PMID:14752053; IEA
- KRT6A: located in, HDA (part of sperm) PMID:21630459
- CNOT7: located in, IDA PMID:9820826; IEA
- USP37 (ubiquitin specific peptidase 37): is active in, IBA | located in, IDA; EXP PMID:26299517; IEA
- RGS6: located in, EXP PMID:12761221; IEA
- GPATCH3: located in, IDA PMID:28397860; IEA
- CEP57: located in, IEA; ISS PMID:12954732
- SBDS: located in, IDA PMID:15860664; IDA PMID:18324336
- PICALM: located in, IDA PMID:16491119; IEA
- CAMKK2: located in, EXP PMID:21957496; IEA
- TP53TG3: located in, IDA PMID:10534768; IEA
- PIF1: located in, EXP PMID:16522649; EXP PMID:17827721; IDA PMID:23275553; IEA
- BPY2 (basic charge Y-linked 2): located in, IDA PMID:12724276
- NUDC: located in, EXP PMID:10210332; IEA
- POLQ: is active in, IDA PMID:29509408 | located in, ISS; IEA
- NUP37: located in, HDA (part of sperm) PMID:21630459
- RAD51D: located in, TAS PMID:9570954; IEA
- PIK3CB: located in, IDA (part of cardiac muscle cell) PMID:30496354; IEA
- PSMB5: is active in, IDA PMID:34711951; IBA | located in, EXP PMID:12181345; HDA (part of sperm) PMID:21630459; NAS PMID:32134919; NAS PMID:35858375; 1 more
- MT1X: is active in, IBA | located in, IDA (part of epithelial cell of proximal tubule) PMID:8619255
- RNF126: is active in, IBA | located in, IDA PMID:23026136; IEA
- SEMG1: located in, HDA (part of sperm) PMID:21630459
- C3orf38: located in, IDA PMID:17464193
- CREB3L2: is active in, IBA | located in, IDA PMID:17178827; IEA
- DBF4B: located in, IDA PMID:12065429; IEA
- WDR5: located in, EXP PMID:17355966; IDA PMID:17500065; EXP PMID:20018852; EXP PMID:34850113; 1 more
- MED12: located in, IDA PMID:10235267; IDA PMID:17000779; IEA
- AR (androgen receptor): is active in, IBA | located in, IPI PMID:12612053; EXP PMID:12958311; IDA PMID:15572661; EXP PMID:15634333; 6 more
- POU5F1: located in, IC PMID:16153702; IDA PMID:18000303; IDA PMID:18191611; IDA PMID:19274063; 2 more
- KLF11: is active in, IBA | located in, TAS PMID:9748269; IEA
- LIMD1: is active in, IBA | located in, IDA PMID:15542589; IDA PMID:18439753; IEA
- ZNF385B: is active in, IBA | located in, IDA PMID:22945289; IEA
- ERH: located in, IDA PMID:23145069; IEA
- HSPB8: is active in, IBA | located in, IDA PMID:19464326; IEA
- NTMT1: located in, IDA PMID:20668449; IEA
- RBM11: is active in, IBA | located in, IDA PMID:21984414
- TRA2A: located in, IDA PMID:9546399; IEA
- DTX3L: colocalizes with, IDA (existence overlaps cellular response to type II interferon; existence overlaps cellular response to interferon-beta) PMID:26479788 | located in, IDA PMID:16809771; EXP PMID:23230272; IEA
- TUBB4B: located in, HDA (part of sperm) PMID:21630459
- MSL2: is active in, IEA | located in, IDA PMID:16227571; IEA
- ZMIZ1 (zinc finger MIZ-type containing 1): located in, IDA PMID:30639322; IEA
- WDR74: located in, IDA PMID:28416111; ISS; IEA
- IKZF5: located in, IMP PMID:31217188; IEA
- DDB1: is active in, IDA PMID:10585395; IDA PMID:25970626; IDA (part of trophoblast cell) PMID:30111536; IBA | located in, EXP PMID:10777491; EXP PMID:11673459; IDA PMID:14751237; IDA PMID:18593899; 3 more
- MPHOSPH8: is active in, IDA PMID:39013473; IBA | located in, EXP PMID:20871592; EXP PMID:23416073; EXP PMID:26022416; EXP PMID:28581500; 3 more
- NAA40: is active in, IBA | located in, EXP PMID:25732826; IEA
- NVL: is active in, IBA | located in, IDA PMID:16782053; TAS PMID:9286697
- CYLC1: located in, HDA (part of sperm) PMID:21630459
- PABPC1: is active in, IBA | located in, EXP PMID:18799579; IDA PMID:21940797; EXP PMID:9582337; IEA
- SETX: located in, IDA PMID:17562789; IDA PMID:21576111; EXP PMID:24105744; IEA
- RNH1: is active in, IDA PMID:23843625 | located in, IEA
- USP3: is active in, IBA | located in, EXP PMID:17980597; EXP PMID:24196443; EXP PMID:37971847; IEA
- WDFY1: located in, IDA PMID:11739631
- PCBP3: is active in, IBA | located in, HDA PMID:16780588
- DCTPP1 (dCTP pyrophosphatase 1): located in, IDA PMID:24467396; IEA
- NT5C1B: located in, HDA (part of sperm) PMID:21630459
- SPDYA: located in, IDA PMID:11980914; IEA
- TBX5: is active in, IBA | located in, IDA PMID:12237100; IDA PMID:12499378; IDA PMID:14519429; IDA PMID:29174768; 1 more
- DNAJC2: located in, IDA PMID:21179169; IDA (existence overlaps mitotic M phase) PMID:8885239; IEA
- SLFN14: located in, IDA PMID:25996083; IDA PMID:26280575; IEA
- DNA2: located in, IDA PMID:19487465; IEA
- ERCC8: is active in, IDA PMID:32355176 | located in, IDA PMID:11782547; EXP PMID:26620705; IEA
- POP7: is active in, IBA | located in, NAS PMID:30454648
- USF3: is active in, EXP PMID:33058301; IBA | located in, IEA
- FUBP1: is active in, IBA | located in, IDA (part of kidney; part of prostate gland; part of urothelium; part of metanephric distal tubule; part of metanephric podocyte) PMID:19087307; IEA
- OGDH: located in, IDA PMID:29211711; IEA
- GPER1: located in, IDA PMID:20551055; IDA PMID:23285008; IEA
- ATF2: is active in, IBA | located in, EXP PMID:11231009; IDA PMID:18397884; IDA PMID:19861239; NAS PMID:20102225; 6 more
- USP49: located in, EXP PMID:31397674; IEA
- GNL1: located in, HDA (part of sperm) PMID:21630459
- HAPSTR2 (HUWE1 associated protein modifying stress responses 2): located in, IDA PMID:36631436; IEA
- PRDM8: is active in, IBA | located in, IDA PMID:22961547; IEA
- TCF25: located in, EXP PMID:16574069; EXP PMID:18068114; IEA
- PPIG: is active in, IBA | located in, TAS PMID:9153302
- CIITA: located in, EXP PMID:11172716; EXP PMID:23007646; IEA
- POLR1B: located in, NAS PMID:23150253; IEA
- CALM2: is active in, IBA | located in, HDA (part of sperm) PMID:21630459
- BANP: located in, EXP PMID:16166625; IDA PMID:26080397; IEA
- PSMG1: is active in, IBA | located in, HDA (part of sperm) PMID:21630459
- PANK1: is active in, IBA | located in, EXP PMID:23152917; IDA PMID:23152917; IEA
- WDR18: located in, IDA PMID:35355014
- DGKZ: located in, EXP PMID:11257115; IDA PMID:15157668; IDA PMID:17664281; EXP PMID:9159104; 2 more
- REXO4: is active in, IBA | located in, NAS PMID:10908561
- PDCD11: located in, IDA PMID:14624448; IEA
- ATXN1: is active in, IBA | located in, EXP PMID:12093161; IDA PMID:19208651; IDA PMID:7647801; IDA PMID:9353120; 1 more
- SOX9: is active in, IBA | located in, IDA PMID:10805756; IDA PMID:12420222; IDA PMID:18512230; IDA (part of endothelial cell of umbilical vein) PMID:26634652; 3 more
- RAB6C: located in, EXP PMID:16103095; IEA
- DDX54: located in, IDA PMID:12466272; IEA
- CFAP45: located in, NAS PMID:10524255
- GATA3: is active in, IBA | located in, IDA; IDA PMID:19674970; IDA PMID:19723756; IDA PMID:20189993; 2 more
- TOPORS: located in, IDA PMID:18077445; IEA
- C2CD4A: located in, IDA PMID:15527968; IEA
- GCM1: is active in, IBA | located in, IDA (part of placental epithelial cell; part of syncytiotrophoblast) PMID:23867755; TAS PMID:8962155; IEA
- GTF2IRD1: is active in, IBA | located in, NAS PMID:11438732; IEA
- COPS3: located in, IDA PMID:24421388; IEA
- DRG1: located in, IDA PMID:29915238; IEA
- RRAGA: is active in, IBA | located in, IDA PMID:11073942; EXP PMID:8995684; IDA PMID:9394008; IEA
- CFAP298: located in, HDA PMID:16780588
- VRK1: is active in, IBA | located in, EXP PMID:10951572; EXP PMID:14645249; EXP PMID:15105425; EXP PMID:16704422; 4 more
- POLD4 (DNA polymerase delta 4, accessory subunit): located in, EXP PMID:22801543; IEA
- STAT5B: is active in, IBA | located in, IDA PMID:29844444; ISS; IEA
- PRDM16: is active in, IBA | located in, IDA PMID:19049980; IEA
- ACP3: located in, EXP PMID:20498373; HDA (part of sperm) PMID:21630459; IEA
- CPSF7: located in, IDA PMID:19864460; IDA PMID:20695905; IEA
- ZNF397: is active in, IBA | located in, IDA PMID:12801647; IEA
- CRTC3: is active in, IBA | located in, EXP PMID:15454081; EXP PMID:15589160; EXP PMID:16817901; EXP PMID:30611118; 1 more
- DGKI: located in, IDA PMID:9830018; IEA
- UBL5: is active in, IBA | located in, EXP PMID:23726919; EXP PMID:37315790; IEA
- RNPS1: located in, IDA PMID:11546874; IDA PMID:12665594; NAS PMID:29934576; TAS PMID:9580558; 1 more
- USP17L6P: is active in, IBA | located in, IDA PMID:17109758; IEA
- USP50: located in, IDA PMID:20930503; IEA
- POU2F3: located in, IDA PMID:9242494; IEA; ISS
- ZNF408: is active in, IBA | located in, IDA PMID:23716654; IDA PMID:25882705; IEA
- MEFV: located in, IDA PMID:11115844; IEA
- RNF138: located in, HDA (part of sperm) PMID:21630459
- TAF6: located in, EXP PMID:18628956; IDA PMID:18628956; EXP PMID:23332750; IEA
- ANAPC5: located in, IDA PMID:18445686; IDA PMID:21241890; IEA
- ZBTB7A: is active in, IBA | located in, IDA PMID:15917220; IDA PMID:17595526; EXP PMID:24514149; IDA PMID:26455326; 1 more
- H2BC11: is active in, IBA | located in, IDA PMID:16319397; HDA (part of sperm) PMID:21630459; IEA
- TMEM250: is active in, IBA | located in, IDA PMID:21667337; IEA
- DMTF1: is active in, IBA | located in, NAS PMID:10095122; IEA
- ANAPC7: located in, IDA PMID:18445686; IDA PMID:21241890; IEA
- LIN54: is active in, IBA | located in, NAS PMID:22391450; NAS PMID:23842645; IEA
- CST11: is active in, IBA | located in, IMP (part of caput epididymis; part of cauda epididymis; part of efferent duct) PMID:12072414
- U2AF2: located in, NAS PMID:17024186; IDA PMID:1824937; IEA
- TGM2: located in, EXP PMID:29618516; IDA PMID:9575137; IEA
- SMARCB1: is active in, IBA | located in, IDA PMID:11430827; IDA PMID:22368283; IEA
- NPAT: is active in, IBA | located in, IDA PMID:15988025; EXP PMID:17068332; IDA PMID:19170105; IEA
- GARIN4: located in, HDA (part of sperm) PMID:21630459
- CAMK2D (calcium/calmodulin dependent protein kinase II delta): located in, ISS (part of heart) PMID:12676814
- ISL2: is active in, IBA | located in, IC PMID:17091338; IEA
- IKZF3: located in, IDA PMID:10369681; IDA PMID:17646674; IDA PMID:34155405; IEA
- STX3: located in, EXP PMID:29475951; IEA
- BRD7: is active in, IBA | located in, TAS PMID:10526152; IDA PMID:11025449; IDA PMID:12489984; IDA PMID:16265664; 5 more
- CMIP: located in, EXP PMID:12939343; IEA
- CHP2: located in, IDA PMID:21392185; IEA
- PXK (PX domain containing serine/threonine kinase like): located in, IDA PMID:16142408
- TONSL: located in, EXP PMID:21055983; EXP PMID:21055984; EXP PMID:9242696; IEA
- ZNF16: is active in, IBA | located in, IDA PMID:16628192; IEA
- NFATC1: is active in, IDA PMID:15304486; IBA | located in, IDA PMID:12370307; EXP PMID:16511445; IEA
- ERBB4: located in, IDA PMID:15534001; IEA
- MIS12: located in, IDA; NAS PMID:21633384; IEA
- SAP130: located in, NAS PMID:28554894; IEA
- INTS2: is active in, IDA PMID:39032490 | located in, IDA PMID:23904267; NAS PMID:32647223; IEA
- MFAP1: located in, IDA PMID:28781166; IEA
- RPL22: located in, IDA PMID:22720776
- CCND3: is active in, IBA | located in, EXP PMID:15358120; IEA
- PDHA1: located in, HDA (part of sperm) PMID:21630459
- ADRM1: is active in, IBA | located in, EXP PMID:16990800; IEA
- RECQL4: is active in, IBA | located in, EXP PMID:10552928; IEA
- ZNHIT3: is active in, IBA | located in, IDA PMID:28335020; IEA
- TLK1: is active in, IBA | located in, IDA PMID:10523312; EXP PMID:10588641; TAS PMID:9427565; IEA
- PRPF19: located in, EXP PMID:11082287; IDA PMID:11435423; EXP PMID:12429849; IDA PMID:19188445; 7 more

GO term: nucleus
A membrane-bounded organelle of eukaryotic cells in which chromosomes are housed and replicated. In most cells, the nucleus contains all of the cell's chromosomes except the organellar chromosomes, and is the site of RNA synthesis and processing. In some species, or in specialized cell types, RNA metabolism or DNA replication may be absent.
Identifier: GO:0005634
Synonyms: cell nucleus
Parent terms: is a intracellular membrane-bounded organelle
Child terms with annotated genes: nuclear envelope (464); nuclear microtubule (1); nuclear lumen (4327); nuclear inclusion body (12); germ cell nucleus (33); megasporocyte nucleus (2); pronucleus (16); nuclear protein-containing complex (1490)
